# plasma membrane raft

Organism: Homo sapiens
Source: Harmonizome dataset COMPARTMENTS Text-mining Protein Localization Evidence Scores
Set type: cellular component
Association: protein-cellular component associations from automated text-mining of biomedical literature
Measurement: association by text-mining

A membrane raft that is part of the plasma membrane. (Gene Ontology, GO_0044853)

Genes (263):
CAV1, CAV3, CAV2, CAVIN1, NOS3, SRC, FLOT2, FLOT1, SCARB1, AKT1, ALB, FYN, INSR, PLVAP, EPS15, KNG1, INS, DNM2, ADCY2, EGFR, PLAA, TF, CAVIN2, HRAS, LYN,
FTL, FTH1, CAVIN3, CD36, ANXA2, PRNP, CTSA, ADCY6, PLD2, SCP2, SCARB2, SMPD1, OCLN, EEA1, EHD2, TFRC, VEGFA, ARF6, CSK, DNAH8, PACSIN2, RAC1, ABCB1, CAVIN4, SRI,
ZHX2, CALM3, CALM2, CALM1, RAC3, JAKMIP3, ADTRP, GSTA3, GSTA2, GSTA4, GSTA1, ESR1, ARRB1, IRS1, KDR, ABCA1, LCK, CD9, LDLR, GNAQ, CD81, TRPC1, PDIA3, VDR, MYOF,
CLDN5, CD55, MAL, PAK1, KCNA5, STOM, UGCG, HCN4, F3, DYSF, FOLR1, BST1, WASHC2C, SMPD2, ADRB2, ZDHHC19, APOE, TFPI, MMP14, DAG1, ARRB2, RHOQ, TSPAN17, DMD, FN1,
PROM1, PPID, PROM2, EDN1, CDC42, CDH1, GRB2, AMFR, ALPP, ALPG, ALPL, CCL2, ANPEP, TLR4, CD34, PDE3B, TSPAN14, PLCG1, FOLR2, UPK3A, DNM1, EDNRA, PSMC6, KCNMA1, ANXA6,
STX4, LAMP1, THY1, ST3GAL5, DHCR24, IARS1, APOA1, TNFRSF1A, AGPAT2, IGF1R, GPC1, TGFB1, AQP1, NEU3, ITSN1, FGF2, TSPAN10, CD44, ARHGAP26, PKN1, STRN, ADCY8, ACE, ACTN1, TSPAN15,
PLIN1, TRPC3, IGF1, PLLP, PLAU, CLDN7, ICAM1, TGFBR1, AGTR1, TP53, CD109, YES1, CD4, GAPT, TMC6, PAG1, DECR1, ZDHHC21, NPC1, TSPAN33, SCUBE2, MAPK14, CBL, ROCK1P1, BSCL2,
UPK1B, PPIA, KSR1, ARHGEF25, MAPK3, TRPC4, ESR2, RBP5, HBEGF, BEND3, PLD1, SI, ENTPD1, IFNGR2, TSPAN8, FAAH, NT5E, LAT2, HMOX1, DAB2, SUCLG2, LAT, SFXN1, PLPP3, TJP1,
TRPC6, KCNH2, MMP2, STAT3, CCND1, PTPN3, CDH13, ACTN4, PTPA, BDKRB2, NPPA, KCNJ8, SESTD1, F10, PLEK, NGF, ROCK1, SNAP23, VCAM1, CD40, MFF, ERLIN2, MELTF, SMAD2, EDNRB,
PLCB1, CNR1, STX6, BASP1, MMP9, LYPLA1, GLTP, TRPV4, CD59, PLCD1, HCK, GPM6B, CCR2, CACNA1S, AGER, BMP2, EPHB1, CTSB, PROCR, FOLH1, KRAS, CDH5, NGFR, FCGRT, UPK1A,
ERBB2, IL1B, VCL, THBD, TFPI2, AMPH, SCN4A, PDGFRB, SLC20A2, UBXN6, OLR1, EZR, MBTPS1
